Intu
Mus musculus, miEAA, miRTarBase mature

microRNAs (14):
- mmu-miR-1195
- mmu-miR-181a-5p
- mmu-miR-186-5p
- mmu-miR-1930-5p
- mmu-miR-1950
- mmu-miR-3059-5p
- mmu-miR-3089-5p
- mmu-miR-324-3p
- mmu-miR-337-3p
- mmu-miR-370-3p
- mmu-miR-448-5p
- mmu-miR-470-5p
- mmu-miR-686
- mmu-miR-691
